RHOC
Homo sapiens, miEAA, NPInter mature

microRNAs (46):
hsa-miR-3681-3p, hsa-miR-568, hsa-miR-302c-3p, hsa-miR-302b-3p, hsa-miR-501-3p, hsa-miR-373-3p, hsa-miR-106b-3p, hsa-miR-138-2-3p, hsa-miR-512-3p, hsa-miR-759, hsa-miR-1306-3p, hsa-miR-3166, hsa-miR-302e, hsa-miR-455-3p, hsa-miR-520a-3p, hsa-miR-2110, hsa-miR-20a-3p, hsa-miR-520b-3p, hsa-miR-340-3p, hsa-miR-520e-3p, hsa-miR-3118, hsa-miR-4271, hsa-miR-1910-5p, hsa-miR-526b-3p, hsa-miR-302a-3p,
hsa-miR-670-5p, hsa-miR-520d-3p, hsa-miR-493-3p, hsa-miR-17-3p, hsa-miR-485-3p, hsa-miR-5590-3p, hsa-miR-20b-3p, hsa-miR-520c-3p, hsa-miR-519d-3p, hsa-miR-134-5p, hsa-miR-372-3p, hsa-miR-3170, hsa-miR-93-3p, hsa-miR-1207-3p, hsa-miR-658, hsa-miR-106a-3p, hsa-miR-302d-3p, hsa-miR-142-3p, hsa-miR-31-3p, hsa-miR-502-3p, hsa-miR-570-3p
